microRNA set: CAMKV
Species: Homo sapiens
Database: miEAA, miRTarBase mature

microRNAs (29):
hsa-miR-146b-3p, hsa-miR-16-5p, hsa-miR-18a-3p, hsa-miR-1913, hsa-miR-195-5p, hsa-miR-23a-3p, hsa-miR-26a-5p, hsa-miR-3064-3p, hsa-miR-30a-5p, hsa-miR-30b-5p, hsa-miR-30c-5p, hsa-miR-30d-3p, hsa-miR-3173-5p, hsa-miR-324-3p, hsa-miR-3664-5p, hsa-miR-4317, hsa-miR-4714-5p, hsa-miR-4715-3p, hsa-miR-4722-3p, hsa-miR-4755-3p, hsa-miR-5006-5p, hsa-miR-514a-5p, hsa-miR-6727-3p, hsa-miR-6752-3p, hsa-miR-6758-3p,
hsa-miR-6799-3p, hsa-miR-7976, hsa-miR-874-3p, hsa-miR-92a-3p
